Endothelial cell, Kidney
Homo sapiens, CellMarker 2.0

Cell Ontology: CL:0000115
Papers: Single-cell transcriptomes from human kidneys reveal the cellular identity of renal tumors. Science (New York, N.Y.) 2018 (PMID 30093597) | In Vivo Developmental Trajectories of Human Podocyte Inform In Vitro Differentiation of Pluripotent Stem Cell-Derived Podocytes. Developmental cell 2019 (PMID 31265809) | Single cell transcriptomics identifies focal segmental glomerulosclerosis remission endothelial biomarker. JCI insight 2020 (PMID 32107344) | Microvasculature partial endothelial mesenchymal transition in early posttransplant biopsy with acute tubular necrosis identifies poor recovery renal allografts. American journal of transplantation : official journal of the American Society of 2020 (PMID 32167213) | Comprehensive aptamer-based screening identifies a spectrum of urinary biomarkers of lupus nephritis across ethnicities. Nature communications 2020 (PMID 32366845) | Harnessing Expressed Single Nucleotide Variation and Single Cell RNA Sequencing To Define Immune Cell Chimerism in the Rejecting Kidney Transplant. Journal of the American Society of Nephrology : JASN 2020 (PMID 32669324) | Single-cell analysis reveals immune landscape in kidneys of patients with chronic transplant rejection. Theranostics 2020 (PMID 32754283) | Kidney Int. Kidney international 2020 (PMID 32918942)
Tissue: Kidney
Condition: normal

Marker genes (22):
- ACKR1 (atypical chemokine receptor 1 (Duffy blood group)): experiment (PMID 33936064)
- calpastatin: experiment (PMID 32366845)
- CCL2 (C-C motif chemokine ligand 2): reported as MCP-1; experiment (PMID 32366845)
- CD34 (CD34 molecule): experiment (PMID 32107344, 32167213, 32918942, 34687145)
- CDH5 (cadherin 5): review (PMID 34843404)
- CLDN5 (claudin 5): experiment (PMID 33936064)
- ELN (elastin): review (PMID 34843404)
- EMCN (endomucin): experiment (PMID 34687145)
- FLT1 (fms related receptor tyrosine kinase 1): experiment (PMID 32754283)
- FN1 (fibronectin 1): experiment (PMID 32107344)
- KDR (kinase insert domain receptor): reported as VEGFR2; experiment (PMID 30093597, 32107344); review (PMID 31265809)
- NRP1 (neuropilin 1): review (PMID 34843404)
- PECAM1 (platelet and endothelial cell adhesion molecule 1): reported as CD31, PECAM-1; experiment (PMID 30093597, 32669324, 32754283, 32918942, 33568476, 33936064, 34687145, 34795664)
- peroxiredoxin-6: experiment (PMID 32366845)
- PLVAP (plasmalemma vesicle associated protein): experiment (PMID 30093597, 32754283)
- PTPRB (protein tyrosine phosphatase receptor type B): experiment (PMID 30093597, 32754283)
- sE-selectin: experiment (PMID 32366845)
- TEK (TEK receptor tyrosine kinase): experiment (PMID 32107344)
- TFPI (tissue factor pathway inhibitor): experiment (PMID 32366845)
- VCAM-1: experiment (PMID 32366845)
- VCAM1 (vascular cell adhesion molecule 1): experiment (PMID 30093597)
- VWF (von Willebrand factor): experiment (PMID 33936064, 34687145)
